Organism: Homo sapiens
Source: Harmonizome dataset DisGeNET Gene-Disease Associations
Set type: disease
Association: gene-disease associations curated from genetic association studies
Measurement: genetic association by data aggregation from genome-wide association and other genetic association studies

Genes (20):
ADNP APC2 B3GLCT BAZ1B CLIP2 DVL1 DVL3 ELN FOXC2 GTF2I GTF2IRD1 ITGA6 ITGB4 LIMK1 NSD1 RFC2 ROR2 SETD2 TBL2 WNT5A

Gene set: Accessory Kidney
Link: https://www.disgenet.org/browser/0/1/0/C0266298
